Disease: spondyloepimetaphyseal dysplasia, Missouri type
Species: Rattus norvegicus
Database: Alliance of Genome Resources disease annotations
Description: A spondyloepimetaphyseal dysplasia that has material basis in mutations in the MMP13 gene which results in a pear-shaped vertebrae, abnormal metaphyseal changes, and genu varum deformities.
Identifier: DOID:0080030
Synonyms: SEMD, Missouri type
Parent terms: is a autosomal dominant disease; is a spondyloepimetaphyseal dysplasia
Evidence codes: IEA electronic annotation

Associated genes (1):
- Mmp13 (matrix metallopeptidase 13): implicated via orthology, IEA based on MMP13 (Hsa)
